Gene list: AUTOIMMUNE DISEASE OF PERIPHERAL NERVOUS SYSTEM
Species: Homo sapiens
Database: Enrichr library Jensen DISEASES Experimental 2025
Set type: genes associated with a disease
Resource: http://diseases.jensenlab.org/

Genes (13):
ATF6B, C4A, C4B, CYP21A2, DXO, FKBPL, HLA-DQA1, HLA-DRB1, HLA-DRB5, PPT2, PRRT1, TNXB, WHR1
